Organism: Homo sapiens
Source: DSigDB
Evidence: approved drug, ChEMBL activity

Targets (13):
- ATXN2 (ataxin 2): Potency 14125.4 nM
- CBX1 (chromobox 1): Potency 31622.8 nM
- CYP1A2 (cytochrome P450 family 1 subfamily A member 2): AC50 316.23 nM
- CYP2D6 (cytochrome P450 family 2 subfamily D member 6 (gene/pseudogene)): AC50 31.62 nM; Potency 199.5 nM; Potency 31.6 nM
- DRD1 (dopamine receptor D1): Potency 794.3 nM
- GMNN (geminin DNA replication inhibitor): Potency 20596.2 nM
- KCNH2 (potassium voltage-gated channel subfamily H member 2): Potency 3981.1 nM
- MPHOSPH8 (M-phase phosphoprotein 8): Potency 28183.8 nM
- MTOR (mechanistic target of rapamycin kinase): Potency 7362.1 nM
- RAD52 (RAD52 DNA repair protein): AC50 13940.0 nM
- THPO (thrombopoietin): Potency 15848.9 nM
- TP53 (tumor protein p53): Potency 15848.9 nM; Potency 10000.0 nM
- UBE2N (ubiquitin conjugating enzyme E2 N): IC50 13424.0 nM; IC50 16156.0 nM

Compound: perphenazine
